Compounds and their targets, Probes & Drugs
Organism: Homo sapiens
Each line gives the genes, then the name.

FAAH (cellular pActivity 7.85) -> PD187462
FAAH (cellular pActivity 7.89) -> PD180457
FAAH (cellular pActivity 7.92) -> PD181337
FAAH (cellular pActivity 7.92) -> PD182175
FAAH (cellular pActivity 7.92) -> PD182259
FAAH (cellular pActivity 7.92) -> PD187896
FAAH (cellular pActivity 8.03) -> PD184067
FAAH (cellular pActivity 8.04) -> PD180456
FAAH (cellular pActivity 8.04) -> PD180463
FAAH (cellular pActivity 8.06) -> PD180153
FAAH (cellular pActivity 8.07) -> PD184059
FAAH (cellular pActivity 8.07) -> PD184064
FAAH (cellular pActivity 8.07) -> Phenyl 4-(heptyloxy)phenylcarbamate
FAAH (cellular pActivity 8.08) -> PD187994
FAAH (cellular pActivity 8.1) -> PD184060
FAAH (cellular pActivity 8.11) -> PD180455
FAAH (cellular pActivity 8.21) -> Pyridin-3-yl 4-butoxybenzylcarbamate
FAAH (cellular pActivity 8.27) -> Phenyl 4-(octyloxy)phenylcarbamate
FAAH (cellular pActivity 8.34) -> PD182176
FAAH (cellular pActivity 8.46) -> PD184063
FAAH (cellular pActivity 8.62) -> PD187997
FAAH (cellular pActivity 8.66) -> PD187993
FAAH (cellular pActivity 8.68) -> PD187996
FAAH (cellular pActivity 8.74) -> Phenyl 4-(dodecyloxy)phenylcarbamate
FAAH (cellular pActivity 8.85) -> Phenyl 4-(decyloxy)phenylcarbamate
FAAH (cellular pActivity 9.0) -> Phenyl 4-(undecyloxy)phenylcarbamate
FAAH (cellular pActivity 9.37) -> PD184062
FAAH (cellular pActivity 9.46) -> PD184058
FAAH (cellular pActivity 9.6) -> PD184061
FAAH (covalent) -> PD136078
FAAH (covalent) -> PD136079
FAAH (covalent) -> PD136080
FAAH (covalent) -> PD136081
FAAH (covalent) -> PD136082
FAAH (covalent) -> PD136083
FAAH (covalent) -> PD136084
FAAH (covalent) -> PD136085
FAAH (covalent) -> PD136086
FAAH (covalent) -> PD136087
FAAH (covalent) -> PD136766
